Organism: Homo sapiens
Source: miEAA, miRPathDB GO Molecular function mature

microRNAs (2):
- hsa-miR-527
- hsa-miR-518a-5p

microRNA set: dynactin binding
